phosphatidylserine-phosphatidylinositol-4-phosphate exchange activity
Macaca mulatta, Gene Ontology annotations

Catalysis of the reaction: a 1,2-diacyl-sn-glycero-3-phospho-(1D-myo-inositol 4-phosphate)(out) + a 1,2-diacyl-sn-glycero-3-phospho-L-serine(in) = a 1,2-diacyl-sn-glycero-3-phospho-(1D-myo-inositol 4-phosphate)(in) + a 1,2-diacyl-sn-glycero-3-phospho-L-serine(out). This reaction results in the exchange of phosphatidylserine (PS) for phosphatidylinositol-4-phosphate (PI(4)P) between membranes.

Identifier: GO:0160270
Parent terms: is a phosphatidylserine transfer activity; is a lipid exchange activity
Aspect: molecular function
Evidence codes: IEA electronic annotation

Genes annotated directly: contributes to, IEA (5):
- OSBPL10 (oxysterol binding protein like 10)
- OSBPL11 (oxysterol binding protein like 11)
- OSBPL5 (oxysterol binding protein like 5)
- OSBPL8 (oxysterol binding protein like 8)
- OSBPL9 (oxysterol binding protein like 9)
